Organism: Homo sapiens
Source: DisGeNET, all sources
Class: Neoplastic Process

Score 0.3 or more (1):
RB1

Score below 0.1, mostly text-mined (6):
- CEACAM5 (CEA cell adhesion molecule 5)
- ESD (esterase D)
- RBL2 (RB transcriptional corepressor like 2)
- XRS (X-ray sensitivity)
- GPC6 (glypican 6)
- PRB2 (proline rich protein BstNI subfamily 2)

Disease: Sporadic Retinoblastoma
UMLS: C0751484
